resistance to chemicals: decreased (ergosterol analogs)
Candida albicans SC5314, Candida Genome Database phenotype annotations

Parent terms: is a resistance to chemicals: decreased

Genes whose perturbation gives this phenotype (50):
- OPT6 (Opt6p): null, heterozygous diploid, competitive growth PMID:17604452
- MET1 (uroporphyrinogen-III C-methyltransferase): null, heterozygous diploid, competitive growth PMID:17604452
- ORC3 (origin recognition complex subunit 3): null, heterozygous diploid, competitive growth PMID:17604452
- GCY1 (glycerol 2-dehydrogenase (NADP(+))): null, heterozygous diploid, competitive growth PMID:17604452
- HGT7 (Hgt7p): null, heterozygous diploid, competitive growth PMID:17604452
- NAT2 (Nat2p): null, heterozygous diploid, competitive growth PMID:17604452
- BOI2 (Boi2p): null, heterozygous diploid, competitive growth PMID:17604452
- SOX1: null, heterozygous diploid, competitive growth PMID:17604452
- SNG3 (Sng3p): null, heterozygous diploid, competitive growth PMID:17604452
- DIP5 (Dip5p): null, heterozygous diploid, competitive growth PMID:17604452
- TPO5 (Tpo5p): null, heterozygous diploid, competitive growth PMID:17604452
- CAALFM_CR00650WA (uncharacterized protein): null, heterozygous diploid, competitive growth PMID:17604452
- FET31 (Fet31p): null, heterozygous diploid, competitive growth PMID:17604452
- EBP7 (Ebp7p): null, heterozygous diploid, competitive growth PMID:17604452
- SEC4 (Rab family GTPase): null, heterozygous diploid, competitive growth PMID:17604452
- GDA100: null, heterozygous diploid, competitive growth PMID:17604452
- CAALFM_C401090CA (uncharacterized protein): null, heterozygous diploid, competitive growth PMID:17604452
- NAG3 (Nag3p): null, heterozygous diploid, competitive growth PMID:17604452
- SWI1 (Swi1p): null, heterozygous diploid, competitive growth PMID:17604452
- GAL102 (Gal102p): null, heterozygous diploid, competitive growth PMID:17604452
- CAALFM_CR01220WA (uncharacterized protein): null, heterozygous diploid, competitive growth PMID:17604452
- MET16 (phosphoadenylyl-sulfate reductase (thioredoxin)): null, heterozygous diploid, competitive growth PMID:17604452
- AMO2 (Amo2p): null, heterozygous diploid, competitive growth PMID:17604452
- APL2 (Apl2p): null, heterozygous diploid, competitive growth PMID:17604452
- CAALFM_C504120CA (uncharacterized protein): null, heterozygous diploid, competitive growth PMID:17604452
- LEU4 (2-isopropylmalate synthase): null, heterozygous diploid, competitive growth PMID:17604452
- OPT1 (oligopeptide transporter): null, heterozygous diploid, competitive growth PMID:17604452
- CAALFM_C114190CA (type 1 protein phosphatase-activating protein): null, heterozygous diploid, competitive growth PMID:17604452
- CAALFM_C200770WA (uncharacterized protein): null, heterozygous diploid, competitive growth PMID:17604452
- SEN2 (tRNA splicing endonuclease subunit): null, heterozygous diploid, competitive growth PMID:17604452
- PGA23 (Pga23p): null, heterozygous diploid, competitive growth PMID:17604452
- VID27 (Vid27p): null, heterozygous diploid, competitive growth PMID:17604452
- ARP8 (Arp8p): null, heterozygous diploid, competitive growth PMID:17604452
- CAR2 (ornithine-oxo-acid transaminase): null, heterozygous diploid, competitive growth PMID:17604452
- FMP45 (Fmp45p): null, heterozygous diploid, competitive growth PMID:17604452
- TAF4 (Taf4p): null, heterozygous diploid, competitive growth PMID:17604452
- TIP1 (transporter): null, heterozygous diploid, competitive growth PMID:17604452
- HNM1 (Hnm1p): null, heterozygous diploid, competitive growth PMID:17604452
- SPT7 (SAGA histone acetyltransferase complex subunit): null, heterozygous diploid, competitive growth PMID:17604452
- DAG7 (Dag7p): null, heterozygous diploid, competitive growth PMID:17604452
- FLO9 (FLO9p): null, heterozygous diploid, competitive growth PMID:17604452
- RBT4 (Rbt4p): null, heterozygous diploid, competitive growth PMID:17604452
- FMO1 (Fmo1p): null, heterozygous diploid, competitive growth PMID:17604452
- MNN23 (Mnn23p): null, heterozygous diploid, competitive growth PMID:17604452
- CEK1 (mitogen-activated serine/threonine-protein kinase): null, heterozygous diploid, competitive growth PMID:17604452
- CAALFM_C701170CA (uncharacterized protein): null, heterozygous diploid, competitive growth PMID:17604452
- COQ5 (2-hexaprenyl-6-methoxy-1,4-benzoquinone methyltransferase): null, heterozygous diploid, competitive growth PMID:17604452
- ZCF9 (Zcf9p): null, heterozygous diploid, competitive growth PMID:17604452
- NAG4 (Nag4p): null, heterozygous diploid, competitive growth PMID:17604452
- YPT31 (Rab family GTPase): null, heterozygous diploid, competitive growth PMID:17604452
